oxidoreductase activity, acting on the CH-NH2 group of donors, NAD or NADP as acceptor
Dictyostelium discoideum, Gene Ontology annotations

Catalysis of an oxidation-reduction (redox) reaction in which a CH-NH2 group acts as a hydrogen or electron donor and reduces NAD+ or NADP.

Identifier: GO:0016639
Parent terms: is a oxidoreductase activity, acting on the CH-NH2 group of donors
Child terms with annotated genes: amino-acid dehydrogenase [NAD(P)+] activity (2)
Aspect: molecular function
Evidence codes: IEA electronic annotation

Genes annotated directly (1):
- glud1 (NAD-dependent glutamate dehydrogenase): enables, IEA

Further genes annotated to more specific terms (1):
- glud2 (NAD+ dependent glutamate dehydrogenase)
